mucinous cystadenocarcinoma
Saccharomyces cerevisiae S288C, Alliance of Genome Resources disease annotations

A cystadenocarcinoma that derives from epithelial cells originating in glandular tissue, with a capsulated structure and mucus-producing cells.

Identifier: DOID:3603
Synonyms: mucinous cystadenocarcinomas; pseudomucinous cystadenocarcinoma
Parent terms: is a cystadenocarcinoma
Evidence codes: IEA electronic annotation

Associated genes (2):
- YPK1 (serine/threonine protein kinase YPK1): marker via orthology, IEA based on SGK1 (Hsa)
- YPK2 (putative protein kinase YPK2): marker via orthology, IEA based on SGK1 (Hsa)
